Organism: Homo sapiens
Source: Harmonizome dataset Allen Brain Atlas Prenatal Human Brain Tissue Gene Expression Profiles
Set type: tissue
Association: gene-tissue associations by differential expression of gene across tissues
Measurement: gene expression by microarray

High expression (400):
LCNL1, MAGEB4, DEFB132, DCAF8L1, MAGEA2, OR13C8, SLC25A53, OSTN, CCDC166, MEOX1, POM121C, EPHA8, ACTL7B, CDH24, RPL31P11, CPLX3, LINC02909, LOC79160, KCND1, R3HDML, PATL2, LINC02875, UTF1, OR51I2, LINC02877,
GRIA3, MSGN1, GSTA5, MTNR1A, LSMEM1, ZDHHC12, GSTA1, DNMT3L, KRT72, OR2Y1, GSTA3, CGB5, DENND3, AICDA, BTBD18, ABI3BP, SPMIP8, ARMC5, WNT7B, LOC100129291, S100A5, CPS1, BGN, SPATA31F3, OVCH1,
UGT3A1, SCAMP1-AS1, NUP210L, PRAMEF1, LCN9, SERPINB2, BTNL8, TECTB, NAA15, GSTA2, PRRG3, FBXL17, DPM2, H4C16, NANOS1, RTP2, GPR173, SLC26A9, LYLDT1, GFOD1, HNF4A, ZKSCAN3, PRR23B, LOC440084, GAGE12J,
TNIP3, IDO2, ST7-OT3, ZBTB7C, LCE3A, NEAT1, LINC03042, TULP2, SLURP1, GAGE6, OR13F1, THEMIS, OR8U1, SPMAP2, ADTRP, ANKRD2, GC, PCSK4, TRPV4, EIF3H, PLAUR, TMEM186, PRLHR, VIT, LOC727983,
KIAA1217, PGLYRP4, PLEKHH2, TMEM171, CXCR3, SLC28A3, INTS15, ZNF843, NTNG2, ULK3, SPACA3, DCUN1D3, CYLC2, SPTLC1, DPP4, ARG1, EPB41L4A, FDCSP, RAPH1, ABCC12, MAPK14, RPL10A, ADGRF1, HSF2BP, NPTX1,
OTUD3, CCDC196, RPL35A, ZNF727, CCDC42, ZNF121, ARMCX2, CABP2, PTH2, LIMS2, RPS21, OR4X1, NPAP1, HHIPL2, PCOLCE2, LOC93622, SLC16A11, TOMM20L, ONECUT3, TP53I11, BHMT, KCNA10, ANKDD1A, SLC28A1, NFAM1,
ARPP19, GRB7, VXN, CATSPERG, GPR139, DHX34, FKBP5, SBK2, UMODL1, LRRTM4, CPO, FLJ40712, GOLGA2P7, PIEZO2, C12orf56, ANKRD34A, NXPH3, MAFF, CT47A3, PPIAP26, SIT1, DND1, RSPH6A, METTL6, HELB,
HSD17B1, AGBL3, DCD, ARFGEF3, DCAF8L2, CDKL2, ZNF252P-AS1, DLC1, PDSS2, TMPRSS13, LRRC63, EFCAB13, KLHDC2, GPR63, PLA2G15, ATP8B1, RBMXL2, VPS37C, ARL17A, GIGYF1, CXCL6, ZNF252P, GGA2, KRT79, FREY1,
SLC8A3, ATP2B2, ZNF81, PPM1L, ADH1A, ELAPOR2, LIPJ, CYP2C8, PDP2, LRRC3C, HTR4, PATL1, RPP38-DT, PRICKLE4, ALPK2, SLC18A1, LOC100131482, HS6ST2, OR2AG2, LOC100131315, OR13A1, GDPD4, ZNF599, NRG4, ALKBH2,
MICAL2, LIME1, CRIPAK, MPP2, PAPPA2, CIDEA, WWOX, LOC644762, GPR75, SERTM1, LINC01140, LOC220077, MRPL40, NOTUM, CDH3, KLHL11, KRTAP12-4, GUCY2D, ESRP2, CFHR4, SSX5, UNC13C, GRK1, BACE2, ADAR,
PICSAR, CERS4, MLIP, LINC01554, TNFAIP3, ESRRB, AGAP9, NCR3, REG3G, NFKBIL1, SRRM4, TMEM150B, ZNF57, MATN1-AS1, KRTAP21-1, LOC389332, ADORA1, MESP1, CPZ, UTY, MEIOC, LOC100129321, TRAPPC4, AFMID, DMTN,
MAGEA5P, ANKRD33B, GRIK3, LMX1A, LILRB3, C7orf25, ATP6V0E2, PRSS48, DHDDS, HLA-DOB, ZNF705D, SIRT6, CFHR5, ARRDC1-AS1, CSTF3, RPTOR, RPL38, ALDH1A2, ZNF674, IMPG1, ADGRB3, MTHFSD, TPTE2P6, NGFR, IER5L,
ZC3H12B, POP1, TMEM54, SPATA31G1, ASIC1, FOXI2, PCSK9, OSGIN1, KCNT1, ACVRL1, COL19A1, HABP2, DHH, NUAK1, TSC1, FAM81A, HOXA-AS2, TRIM72, CNTNAP3P2, DNAH5, PRPH2, TMEM60, KIF27, HSFX1, RASL11B,
TCAM1P, SYNGR2, NKAPL, LINC00661, LOC728637, STUM, KRTAP19-6, BAAT, MTMR1, RFLNB, RAB5B, PLA2G7, EXOC3L4, RNF113B, TMEM167B, PDE2A, MATN4, NABP1, MRNIP, FLJ40288, TSKU, PCSK5, LMTK1, GEMIN8P4, PYHIN1,
TMSB4XP8, IL21, ATF5, PNPLA7, ST7L, PCDH9, LCN2, PAX5, ZNF793, ZC4H2, OSCAR, SORCS1, PSTK, KLHL10, ASB9, PKD1, LOC100288560, KCNMB4, NRDE2, TMEM143, TRIM29, FPR3, ARHGAP42, TLR9, NEURL1B,
NPY, CIMIP5, PP12613, GNPTAB, KCNA1, EVI5L, KRT23, WNT2, AMER3, LOC100288233, DOCK3, KATNAL1, POU2AF2, CORT, ZIM2, TREML1, SPOP, TPPP, PRINS, RPL17P50, CSN1S1, GPR84, CCR5, PPP3CA-DT, SPRR3

Low expression (484):
CTAGE1 SOD2 ITLN2 SHE PTCH1 CTAGE10P CLEC1A FHL5 PTPN11 CR1 AGAP4 MGC16275 SELENOV FLJ42393 TNFRSF10C LOC644422 HLA-A POPDC3 UAP1L1 HYDIN MRRF APOBEC3G FLJ32154 METTL21A LAMP2
GBP7 GLYR1 OR12D3 MFN2 SACM1L HFE MAP2K3 MAN1A1 MEPE LPXN NEB CD180 HSD17B4 SLC35F4 OSBPL9 ZNF655 ZC2HC1C SERPINA5 ST6GALNAC2 ABCD4 RHEB PLOD3 IL18 TACO1 ERMAP
TDO2 MYOT ACY3 ZAP70 SURF4 XPO1 PAMR1 CT45A1 ELMO3 CBX8 POLDIP3 CEP120 GNPTG FGF16 PAH ITLN1 NAPSA HHAT AUP1 TBX3 SLC20A2 COL6A1 PLD2 TMTC3 ATP13A4
NID1 CCDC89 GZMK DNAJC11 SAMSN1 FUBP3 FRMD7 KLF9 STEAP3 PCDHGC3 SLC22A16 BTN1A1 KDELR2 DNAJB11 C5orf15 PIK3R3 MYOC CPT1A RIPPLY3 LILRP2 COG7 DKFZp434L192 PFKFB1 ZFP30 ANP32CP
PDE3A ITGA9 KRT6C TRIML2 VSTM4 MMP2 ARHGEF35 OR2A20P APLNR CTAGE9 NUCB1 CSPG4P2Y RNASE2 TEKT5 SNAPC1 MTFR1 ANAPC1 HRCT1 FYTTD1 DPPA4 C10orf55 CSAG1 ASCL4 EMILIN1 CGAS
URB2 DDR1 PCDH12 TAS2R30 C1orf174 BNC1 AWAT2 CTNND1 SENP7 HLA-C ALDH6A1 COL4A1 SRC RALGAPA1 HSD11B2 HIPK4 RHPN2 CBX6 SCAMP4 CUL4B GRK7 PAWR NHERF4 IKBKE MMRN1
HLA-L IL12A OAS2 SPATA3 MPPE1 LINC01549 FETUB SORD TEX19 OR2A1 BPIFA1 ACSM5 NDNF C1QTNF9 RAB40AL CYP4F8 C2CD4D BMP2K PDXDC1 SMAD5 MAP3K7 PPL QSER1 WDR45B PARP3
NECTIN2 RFXAP TMPRSS6 MYL12A UBE2F C3orf52 SLC39A8 RNF144A PEAK1 CLEC18B VIPR1 PLPP2 TJAP1 ELP6 HOXB9 NKG7 OR2T2 RUNX1-IT1 SLC39A9 AFF4 ABHD5 LMNA DRP2 DPEP2 TOMM34
GSDMD FMO5 SLC15A2 NSRP1 REEP4 DDR2 PIK3R6 ZNF781 NWD1 FGF23 CYYR1 SAG RAB42 RASSF9 HELZ BTBD3 TAF1 FLJ13744 CYP27A1 LINC00473 PCDHGA5 ZCCHC8 MPO CCDC68 LOC780529
ANO9 ST8SIA6 DLL1 EPSTI1 SCIN APOC2 ACE2 PDE12 PAX9 TRAPPC1 CYP27C1 ITGB1BP2 OR2T8 CRIP1 CTAGE11P PTPRJ SEC23IP PEPD PCDHAC1 TEK CRIPTO3 GSX2 PCSK7 SYTL1 CUZD1
LANCL3 SYAP1 LINC01587 KCTD9P6 OR2A9P MFSD11 TRIM65 CLPTM1L CYP7B1 CCDC47 CHCHD1 PPP1R8 CT45A6 STRN SELE SLC7A11 FHOD1 TAF13 AKAP12 GHRH CDHR1 PREB GNS C5orf47 NUP93
DNAJC22 LINC01346 GNA12 IRS2 MUC1 SEPTIN6 MCL1 GIPC1 ERLIN2 SLC35A2 SMIM15 STK35 LOC100128922 CASC2 LOC390705 ZNF699 HSPA9 SALL4 ESPN ASAH2 CTSZ TGM3 PURA AP1B1 C17orf75
SMPX CD69 LAMC1 THBD MS4A8 GTF2A1 FOXA1 OCLN BMPER EGLN3 ESYT1 HLA-B SOST C22orf31 MCHR2 CATSPERE MAGI3 PRKRIP1 INSM2 RMDN3 PGF SREK1 DTWD1 SWI5 ADAMTS7
TMC4 DDX42 CYTH4 SHKBP1 ADM LDLR RETSAT EHD3 WNT10A CHRAC1 MTMR7 CNOT12 SSUH2 MXRA5 S100A8 BRAP RIOK1 RAB27A ZNF568 LINC00472 GRM4 PITX2 ATP11B USO1 SLC39A12
ALG14 LOC400590 TMED10P1 GLRX5 TBXAS1 COL5A2 GNA15 SMCO2 CHKA YIPF7 LGALS16 PCDHB14 NDUFS1 NECAP2 GATA2 LOC100288798 PCDHB17P CREM SEL1L2 ABCA1 RSPH3 IPO4 PRRG4 DNASE1L3 KCTD3
DDX17 C4orf33 ZFAND4 FKBP11 NEK4 SLC37A2 UBXN11 DYNLT1 WDFY1 FBXO30 LRRN1 SLC12A2 ROBO4 DHRS4-AS1 IFFO1 AP5M1 CTSS FAM86C1P MINDY4 DAPP1 ZCWPW1 FGFRL1 PIK3C2A CD84 KBTBD7
CCL17 AQP6 HEYL DEGS1 USP11 TYRP1 SLC60A2 ANXA9 USF2 P3H4 TMEM176A GPR171 DAND5 ZNHIT1 SERF2 PTPN6 TMBIM1 CHM PPP1CB C4A CDA NXPE3 LOC341378 RPP38 CLEC9A
P2RX6P TFB1M HLA-H TGFBR2 LEPROTL1 IL15RA ANKRD13C-DT SLC46A3 NR1I2 MS4A6A ATP5PF LYG1 TMEM204 DCAF12 IFT88 DLL4 KLK11 HJV PDLIM2 DRC3 KIAA2013 INSL5 ERICH4 CEACAM22P DIPK2B
SLC6A13 ELF1 VASP ADGRA2 SPTSSA TPST1 ARHGEF16 TCAIM AFG2A TRAPPC13 STX1B OR2H2 SGCG EIF5B ZYX OTX2 MCTP2 MFGE8 PDIA3 SERAC1 SIKE1 CPOX QPCTL HADHB ERBIN
MB DDX60 OR4C11 OR10K2 TRIM38 SPMIP9 SLC40A1 SH3PXD2B CFAP47

Gene set: SP in midinferior temporal cortex
